Organism: Homo sapiens
Source: Alliance of Genome Resources disease annotations
Evidence codes: IAGP association of genotype and phenotype

Associated genes (1):
- VEGFC (vascular endothelial growth factor C): implicated, IAGP

Disease: hereditary lymphedema ID
A hereditary lymphedema characterized by autosomal dominant inheritance that has material basis in mutation in the VEGFC gene on chromosome 4q34.
Identifier: DOID:0070209
Synonyms: LMPH1D; LYMPHATIC MALFORMATION 4
Parent terms: is a hereditary lymphedema; is a autosomal dominant disease
